Set: VEGFR2 mediated vascular permeability
Species: Homo sapiens
Database: Harmonizome dataset Reactome Pathways 2024
Link: https://reactome.org/PathwayBrowser/#/R-HSA-5218920
Set type: pathway
Association: protein-pathway associations from curated pathways
Measurement: association by literature curation

Genes (27):
HSP90AA1 PAK2 CTNNB1 CALM1 VAV3 PAK1 NOS3 TRIB3 VAV2 PRR5 CDH5 PAK3 CAV1 MTOR VAV1 AKT2 MAPKAP1 CTNND1 THEM4 MLST8 JUP PDPK1 AKT1 RAC1 RICTOR
AKT3 CTNNA1
